Organism: Homo sapiens
Source: miEAA, GO Annotations indirect mature

microRNAs (62):
- hsa-let-7e-5p
- hsa-miR-103a-3p
- hsa-miR-106a-3p
- hsa-miR-107
- hsa-miR-10b-3p
- hsa-miR-1208
- hsa-miR-122b-3p
- hsa-miR-1250-3p
- hsa-miR-1256
- hsa-miR-15a-5p
- hsa-miR-15b-5p
- hsa-miR-16-5p
- hsa-miR-1827
- hsa-miR-195-5p
- hsa-miR-21-3p
- hsa-miR-26b-5p
- hsa-miR-320a-3p
- hsa-miR-338-3p
- hsa-miR-3611
- hsa-miR-374b-3p
- hsa-miR-374c-3p
- hsa-miR-423-5p
- hsa-miR-424-5p
- hsa-miR-4289
- hsa-miR-4310
- hsa-miR-4482-3p
- hsa-miR-4524a-5p
- hsa-miR-4524b-5p
- hsa-miR-4530
- hsa-miR-4649-3p
- hsa-miR-4659a-5p
- hsa-miR-4659b-5p
- hsa-miR-4711-5p
- hsa-miR-4776-3p
- hsa-miR-497-5p
- hsa-miR-5007-3p
- hsa-miR-503-5p
- hsa-miR-505-3p
- hsa-miR-548aa
- hsa-miR-548ac
- hsa-miR-548ap-3p
- hsa-miR-548b-3p
- hsa-miR-548bb-3p
- hsa-miR-548d-3p
- hsa-miR-548h-3p
- hsa-miR-548t-3p
- hsa-miR-548z
- hsa-miR-5590-5p
- hsa-miR-607
- hsa-miR-6132
- hsa-miR-622
- hsa-miR-646
- hsa-miR-6510-5p
- hsa-miR-6512-3p
- hsa-miR-6720-5p
- hsa-miR-6836-5p
- hsa-miR-6838-5p
- hsa-miR-7112-3p
- hsa-miR-7157-5p
- hsa-miR-7159-3p
- hsa-miR-744-5p
- hsa-miR-891b

microRNA set: olfactory bulb mitral cell layer development (GO:0061034)
